Organism: Homo sapiens
Source: Enrichr library DisGeNET
Set type: genes associated with a disease
Resource: https://www.disgenet.org

Genes (93):
CHD7, NOTCH3, CUL7, PEX10, PEX1, ERF, SNORD115-1, NKX2-6, GATA4, TFAP2A, HNRNPK, PEX11B, PEX19, TWIST1, SHANK3, MKRN3-AS1, PI4KA, MVK, PLOD1, C12orf57, HERC2, MAGEL2, TMEM216, NDN, ITCH,
SNORD116-1, PEX14, PEX3, GDF1, FAM177A1, ATRX, LETM1, PEX6, SNHG14, FGFR2, GATA5, PEX12, NPR2, BLM, AKT1, ARSB, IFT52, SLC3A1, NSD1, HGSNAT, GJA5, BRAF, DYM, VDR, PWRN1,
JAG1, ZFPM2, PEX13, WDR35, SLC35D1, ALPL, FBN1, NELFA, PEX5, VAC14, OBSL1, WDR19, FIG4, SKI, CCDC8, MKRN3, SNRPN, NSD2, ALX4, IFT122, IFT43, APC2, NOTCH2, GATA6, RNU4ATAC,
CITED2, PWAR1, PEX26, PEX16, ORC4, IDUA, TRIM37, NPAP1, INPPL1, PTEN, UBA1, PREPL, DLX3, NKX2-5, MAN1B1, SETD2, RAF1, PEX2

Gene list: Long narrow head
